Organism: Homo sapiens
Source: ChEA3, ARCHS4 co-expression library
Content: the 300 genes whose expression follows the factor's most closely across public RNA-seq samples

Co-expressed genes (300):
MAPT ATCAY SEPTIN3 CRMP1 SV2A DPYSL5 ELAVL3 NCAM1 TUBB2B TUBB2A TMEM59L NSG2 STMN4 FXYD6 RAB3A CELF3 CELF4 MAPK8IP2 SCN3B BRSK2 TUBA1A RTN1 KCNQ2 UCHL1 KIF3C
CLIP3 GNAO1 NRXN2 SYT11 GAP43 CELF5 CTNNA2 PALM FEZ1 TTC9B REEP2 INA RUNDC3A JPH4 B3GAT1 PRRT2 GNG3 MGAT5B LY6H LINGO1 CDK5R1 ATAT1 KIF1A APC2 APLP1
NYAP1 SVOP GDI1 PIANP MAP2 APBA2 MAPK8IP1 LRRC4B BRSK1 MAGED4B STMN3 ADGRB2 NMNAT2 KIF5C SRCIN1 STXBP1 NOVA1 NDRG4 MYT1L CACNG7 ARHGDIG PNMA8A OLFM1 SULT4A1 ADGRL1
ENO2 CDK5R2 ARNT2 RAB6B SCAMP5 CTNND2 TLCD3B CPT1C LMTK3 HECW1 TUBB3 MLLT11 SCD5 PSD TMEM35A STMN2 ARHGAP33 SYT5 SBK1 CEND1 VAMP2 ATP1A3 DPYSL4 CLASP2 PNMA2
TTC3 RBFOX3 SYP APBB1 FAM131B TAGLN3 PTPN5 RTN3 RIMS3 TMEM130 MARCKSL1 DIRAS1 SLC22A17 NGRN ACTL6B CTXN1 APBA1 ARHGEF4 PAK3 FRRS1L NPTXR SYN1 MAP6 UNC13A AP3B2
DUSP8 GPRIN1 DISP2 DCLK2 CHRNA4 TYRO3 CAMKV DRAXIN EPB41L1 RUFY3 CCDC184 PODXL2 RGMA RPH3A SEZ6L2 ADGRB1 KIF5A JPH3 RBFOX1 GPC2 FAIM2 USP11 TERF2IP PGBD5 XKR4
FAM131A RNFT2 CNTFR TAFA5 JPT1 HPCAL4 SHC3 DNM1 PNMA8B NSG1 TTBK1 DOC2A NFASC RIMS4 KIF3A RNF157 CACNG8 SYT3 STX1B PPFIA3 CA11 BEX1 RAB3C REEP1 PDZD4
ST8SIA2 RPS6KL1 ISY1-RAB43 RIMKLA SYNGR3 GRM7 MAGED4 GDAP1L1 KLC1 NREP KCNJ4 ZBTB8B ARHGEF9 TMEM151B ZNF713 KCNN1 DPP6 ANKS1B KIRREL3 CACNB3 GRIK5 CHST1 ADCY1 FSD1 CAMK2B
SOBP ATP6V0E2 CNIH2 HSD11B1L BASP1 KIF1B FAM171A2 MPP2 DLG4 PGM2L1 SLC8A2 MAGI2 DTX3 PPFIA2 GPM6A SLC32A1 GRIN1 TCEAL2 PDXP NRXN3 MAPRE3 RIMS2 IQGAP1 BSN ZNF793
CHD5 TLN1 CAMK2N2 KIAA0408 ASPHD1 ENHO PNCK CSPG5 ZSCAN18 MAP3K10 FBXL16 FAXC NCS1 ELAVL4 B4GALNT4 KIF21B PPP2R2B LRRC49 CASKIN1 TMEM178B PPP2R2C SCN2B POU3F3 CADM4 ATP6V0A1
PHACTR3 TMEM179 PHF24 ABI2 FAM219A SLC17A7 SNCB MAP1A DNER ATP6V1G2 SNAP91 SLC4A8 SP1 ANXA11 FAM120A SHISA7 NAP1L3 MPPED1 ANKRD13B MAP1B ELAVL2 KCNJ9 CAMK2A PRR36 WDR1
SPIRE2 NLGN2 ASPNAT PKIA PDZD7 GDF1 GNG2 CHRM1 SLC30A3 GPR173 IRGQ PAFAH1B3 DOCK3 PRKAR1B DCLK1 MCF2L2 SYNGR1 SCRG1 KCNB1 SRRM3 DLGAP1 CALY ZNF382 MSN PACSIN1

Transcription factor: DPF1 (double PHD fingers 1)
